Organism: Homo sapiens
Source: Harmonizome dataset NURSA Protein Complexes
Set type: protein complex
Association: protein-protein complex associations by identification of protein in complex recovered using IP-MS
Measurement: protein complex by immuno-precipitation followed by mass spectrometry

Genes (61):
- HCFC1 (host cell factor C1)
- HSPA5 (heat shock protein family A (Hsp70) member 5)
- GATAD2B (GATA zinc finger domain containing 2B)
- UBE3A (ubiquitin protein ligase E3A)
- DDX21 (DExD-box helicase 21)
- LMNB1 (lamin B1)
- DDX5 (DEAD-box helicase 5)
- RPL23AP5 (ribosomal protein L23a pseudogene 5)
- HSP90AA1 (heat shock protein 90 alpha family class A member 1)
- VIM (vimentin)
- HNRNPR (heterogeneous nuclear ribonucleoprotein R)
- XRCC5 (X-ray repair cross complementing 5)
- HNRNPM (heterogeneous nuclear ribonucleoprotein M)
- PABPC4 (poly(A) binding protein cytoplasmic 4)
- PHF14 (PHD finger protein 14)
- SRRM2 (serine/arginine repetitive matrix 2)
- SATB2 (SATB homeobox 2)
- PHKB (phosphorylase kinase regulatory subunit beta)
- HSPA1B (heat shock protein family A (Hsp70) member 1B)
- POLDIP3 (DNA polymerase delta interacting protein 3)
- SEPTIN9 (septin 9)
- RACGAP1 (Rac GTPase activating protein 1)
- SFPQ (splicing factor proline and glutamine rich)
- TBL2 (transducin beta like 2)
- TOP2A (DNA topoisomerase II alpha)
- DIDO1 (death inducer-obliterator 1)
- GSTM3 (glutathione S-transferase mu 3)
- HSPA8 (heat shock protein family A (Hsp70) member 8)
- ZNF318 (zinc finger protein 318)
- MATR3 (matrin 3)
- TARDBP (TAR DNA binding protein)
- NUMA1 (nuclear mitotic apparatus protein 1)
- SIN3A (SIN3 transcription regulator family member A)
- LMNA (lamin A/C)
- HSPA1L (heat shock protein family A (Hsp70) member 1 like)
- SPTBN1 (spectrin beta, non-erythrocytic 1)
- HSP90AB1 (heat shock protein 90 alpha family class B member 1)
- NDRG1 (N-myc downstream regulated 1)
- TBC1D15 (TBC1 domain family member 15)
- KIF1C (kinesin family member 1C)
- ZNF326 (zinc finger protein 326)
- RPL29 (ribosomal protein L29)
- HIRA (histone cell cycle regulator)
- SAMD1 (sterile alpha motif domain containing 1)
- HSPA9 (heat shock protein family A (Hsp70) member 9)
- CCT8 (chaperonin containing TCP1 subunit 8)
- KHSRP (KH-type splicing regulatory protein)
- NOP2 (NOP2 nucleolar protein)
- FNBP4 (formin binding protein 4)
- PYCR3 (pyrroline-5-carboxylate reductase 3)
- HNRNPK (heterogeneous nuclear ribonucleoprotein K)
- TMPO (thymopoietin)
- ZNF443 (zinc finger protein 443)
- EEF1A1 (eukaryotic translation elongation factor 1 alpha 1)
- NOP58 (NOP58 ribonucleoprotein)
- RAD18 (RAD18 E3 ubiquitin protein ligase)
- XRCC6 (X-ray repair cross complementing 6)
- HNRNPA2B1 (heterogeneous nuclear ribonucleoprotein A2/B1)
- SAP130 (Sin3A associated protein 130)
- TPR (translocated promoter region, nuclear basket protein)
- CD2AP (CD2 associated protein)

Gene set: BL446 (UBE3A)
